Relations of Homo sapiens IGSF9B in curated interaction databases, through Pathway Commons

IGSF9B interacts with HNRNPL (BioGRID) [PMID 28611215]; LYN (BioGRID) [PMID 36736316]; MKRN1 (BioGRID) [PMID 31640799]; RNF123 (BioGRID) [PMID 29676528]; SRC (BioGRID) [PMID 36736316]; TEC (BioGRID) [PMID 36736316]; YAP1 (IntAct/BioGRID) [PMID 35044719]; YES1 (BioGRID) [PMID 36736316].